# WAY-628931

Organism: Homo sapiens
Source: Probes & Drugs

Targets (5):
- IMPA1 (inositol monophosphatase 1): biochemical pActivity 5.2
- NPC1 (NPC intracellular cholesterol transporter 1): biochemical pActivity 5.75
- RAB9A (RAB9A, member RAS oncogene family): biochemical pActivity 5.75
- RORC (RAR related orphan receptor C): biochemical pActivity 5.95
- SMN1 (survival of motor neuron 1, telomeric): biochemical pActivity 5.35
